# antigen processing and presentation pathway

Organism: Homo sapiens
Source: Rat Genome Database Pathway Ontology annotations
Evidence codes: IEA electronic annotation

The pathways of antigen processing and presentation assure the generation of peptides that have the structural attributes necessary for the association with and their placement near major histocompatibility complex (MHC) molecules. Protein antigens present in vesicular compartments generate class II peptides, those in cytosol, class I.

Genes annotated directly: IEA from KEGG (76):
- B2M (beta-2-microglobulin)
- CALR (calreticulin)
- CANX (calnexin)
- CD4 (CD4 molecule)
- CD74 (CD74 molecule)
- CD8A (CD8 subunit alpha)
- CD8B (CD8 subunit beta)
- CIITA (class II major histocompatibility complex transactivator)
- CREB1 (cAMP responsive element binding protein 1)
- CTSB (cathepsin B)
- CTSL (cathepsin L)
- CTSS (cathepsin S)
- HLA-A (major histocompatibility complex, class I, A)
- HLA-B (major histocompatibility complex, class I, B)
- HLA-C (major histocompatibility complex, class I, C)
- HLA-DMA (major histocompatibility complex, class II, DM alpha)
- HLA-DMB (major histocompatibility complex, class II, DM beta)
- HLA-DOA (major histocompatibility complex, class II, DO alpha)
- HLA-DOB (major histocompatibility complex, class II, DO beta)
- HLA-DPA1 (major histocompatibility complex, class II, DP alpha 1)
- HLA-DPB1 (major histocompatibility complex, class II, DP beta 1)
- HLA-DQA1 (major histocompatibility complex, class II, DQ alpha 1)
- HLA-DQA2 (major histocompatibility complex, class II, DQ alpha 2)
- HLA-DQB1 (major histocompatibility complex, class II, DQ beta 1)
- HLA-DRA (major histocompatibility complex, class II, DR alpha)
- HLA-DRB1 (major histocompatibility complex, class II, DR beta 1)
- HLA-DRB3 (major histocompatibility complex, class II, DR beta 3)
- HLA-DRB4 (major histocompatibility complex, class II, DR beta 4)
- HLA-DRB5 (major histocompatibility complex, class II, DR beta 5)
- HLA-E (major histocompatibility complex, class I, E)
- HLA-F (major histocompatibility complex, class I, F)
- HLA-G (major histocompatibility complex, class I, G)
- HSP90AA1 (heat shock protein 90 alpha family class A member 1)
- HSP90AB1 (heat shock protein 90 alpha family class B member 1)
- HSPA1A (heat shock protein family A (Hsp70) member 1A)
- HSPA1B (heat shock protein family A (Hsp70) member 1B)
- HSPA1L (heat shock protein family A (Hsp70) member 1 like)
- HSPA2 (heat shock protein family A (Hsp70) member 2)
- HSPA4 (heat shock protein family A (Hsp70) member 4)
- HSPA5 (heat shock protein family A (Hsp70) member 5)
- HSPA6 (heat shock protein family A (Hsp70) member 6)
- HSPA8 (heat shock protein family A (Hsp70) member 8)
- IFI30 (IFI30 lysosomal thiol reductase)
- IFNG (interferon gamma)
- KIR2DL1 (killer cell immunoglobulin like receptor, two Ig domains and long cytoplasmic tail 1)
- KIR2DL2 (killer cell immunoglobulin like receptor, two Ig domains and long cytoplasmic tail 2)
- KIR2DL3 (killer cell immunoglobulin like receptor, two Ig domains and long cytoplasmic tail 3)
- KIR2DL4 (killer cell immunoglobulin like receptor, two Ig domains and long cytoplasmic tail 4)
- KIR2DL5A (killer cell immunoglobulin like receptor, two Ig domains and long cytoplasmic tail 5A)
- KIR2DS1 (killer cell immunoglobulin like receptor, two Ig domains and short cytoplasmic tail 1)
- KIR2DS3 (killer cell immunoglobulin like receptor, two Ig domains and short cytoplasmic tail 3)
- KIR2DS4 (killer cell immunoglobulin like receptor, two Ig domains and short cytoplasmic tail 4 (gene/pseudogene))
- KIR2DS5 (killer cell immunoglobulin like receptor, two Ig domains and short cytoplasmic tail 5)
- KIR3DL1 (killer cell immunoglobulin like receptor, three Ig domains and long cytoplasmic tail 1)
- KIR3DL2 (killer cell immunoglobulin like receptor, three Ig domains and long cytoplasmic tail 2)
- KIR3DL3 (killer cell immunoglobulin like receptor, three Ig domains and long cytoplasmic tail 3)
- KLRC1 (killer cell lectin like receptor C1)
- KLRC2 (killer cell lectin like receptor C2)
- KLRC3 (killer cell lectin like receptor C3)
- KLRC4 (killer cell lectin like receptor C4)
- KLRD1 (killer cell lectin like receptor D1)
- LGMN (legumain)
- NFYA (nuclear transcription factor Y subunit alpha)
- NFYB (nuclear transcription factor Y subunit beta)
- NFYC (nuclear transcription factor Y subunit gamma)
- PDIA3 (protein disulfide isomerase family A member 3)
- PSME1 (proteasome activator subunit 1)
- PSME2 (proteasome activator subunit 2)
- PSME3 (proteasome activator subunit 3)
- RFX5 (regulatory factor X5)
- RFXANK (regulatory factor X associated ankyrin containing protein)
- RFXAP (regulatory factor X associated protein)
- TAP1 (transporter 1, ATP binding cassette subfamily B member)
- TAP2 (transporter 2, ATP binding cassette subfamily B member)
- TAPBP (TAP binding protein)
- TNF (tumor necrosis factor)

Identifier: PW:0000825
Parent terms: part of cell-mediated immunity pathway
